Organism: Homo sapiens
Source: miEAA, GO Annotations indirect mature

microRNAs (169):
hsa-let-7a-5p, hsa-let-7b-5p, hsa-let-7c-5p, hsa-let-7d-5p, hsa-let-7e-5p, hsa-let-7f-5p, hsa-let-7g-5p, hsa-let-7i-5p, hsa-miR-10b-5p, hsa-miR-1207-5p, hsa-miR-1243, hsa-miR-1251-3p, hsa-miR-1266-3p, hsa-miR-1273h-5p, hsa-miR-139-3p, hsa-miR-143-3p, hsa-miR-148a-3p, hsa-miR-148b-3p, hsa-miR-149-3p, hsa-miR-152-3p, hsa-miR-155-5p, hsa-miR-16-1-3p, hsa-miR-16-5p, hsa-miR-185-5p, hsa-miR-202-3p,
hsa-miR-205-3p, hsa-miR-214-3p, hsa-miR-218-5p, hsa-miR-219b-3p, hsa-miR-223-3p, hsa-miR-2355-5p, hsa-miR-26b-5p, hsa-miR-29b-2-5p, hsa-miR-302f, hsa-miR-3074-5p, hsa-miR-30b-3p, hsa-miR-30c-1-3p, hsa-miR-30c-2-3p, hsa-miR-3120-5p, hsa-miR-3130-3p, hsa-miR-3150b-3p, hsa-miR-3154, hsa-miR-3179, hsa-miR-3190-5p, hsa-miR-3202, hsa-miR-3618, hsa-miR-3619-5p, hsa-miR-3654, hsa-miR-3661, hsa-miR-3675-3p,
hsa-miR-3689a-3p, hsa-miR-3689b-3p, hsa-miR-3689c, hsa-miR-378a-3p, hsa-miR-378b, hsa-miR-378c, hsa-miR-378d, hsa-miR-378e, hsa-miR-378f, hsa-miR-378h, hsa-miR-378i, hsa-miR-3915, hsa-miR-3926, hsa-miR-3928-3p, hsa-miR-3929, hsa-miR-422a, hsa-miR-4258, hsa-miR-4270, hsa-miR-4291, hsa-miR-4306, hsa-miR-4307, hsa-miR-4328, hsa-miR-4434, hsa-miR-4436b-3p, hsa-miR-4441,
hsa-miR-4458, hsa-miR-4476, hsa-miR-4477a, hsa-miR-4478, hsa-miR-4500, hsa-miR-4514, hsa-miR-4516, hsa-miR-4519, hsa-miR-4525, hsa-miR-455-3p, hsa-miR-4632-5p, hsa-miR-4644, hsa-miR-4655-5p, hsa-miR-4659a-3p, hsa-miR-4659b-3p, hsa-miR-4684-5p, hsa-miR-4692, hsa-miR-4697-3p, hsa-miR-4707-3p, hsa-miR-4707-5p, hsa-miR-4714-5p, hsa-miR-4728-5p, hsa-miR-4742-5p, hsa-miR-4763-3p, hsa-miR-4770,
hsa-miR-4784, hsa-miR-4786-3p, hsa-miR-4793-3p, hsa-miR-4798-5p, hsa-miR-483-5p, hsa-miR-485-5p, hsa-miR-5010-5p, hsa-miR-539-5p, hsa-miR-548s, hsa-miR-5587-3p, hsa-miR-5589-3p, hsa-miR-5703, hsa-miR-583, hsa-miR-606, hsa-miR-6088, hsa-miR-614, hsa-miR-622, hsa-miR-631, hsa-miR-6516-5p, hsa-miR-659-3p, hsa-miR-665, hsa-miR-6721-5p, hsa-miR-6731-5p, hsa-miR-6735-5p, hsa-miR-6743-3p,
hsa-miR-6754-5p, hsa-miR-6760-5p, hsa-miR-6763-3p, hsa-miR-6770-5p, hsa-miR-6778-3p, hsa-miR-6779-5p, hsa-miR-6780a-5p, hsa-miR-6785-5p, hsa-miR-6788-5p, hsa-miR-6795-3p, hsa-miR-6795-5p, hsa-miR-6799-5p, hsa-miR-6808-5p, hsa-miR-6825-5p, hsa-miR-6826-3p, hsa-miR-6841-3p, hsa-miR-6849-3p, hsa-miR-6875-3p, hsa-miR-6876-5p, hsa-miR-6878-5p, hsa-miR-6879-5p, hsa-miR-6883-5p, hsa-miR-6884-5p, hsa-miR-6887-3p, hsa-miR-6887-5p,
hsa-miR-6888-3p, hsa-miR-6888-5p, hsa-miR-6893-5p, hsa-miR-7106-5p, hsa-miR-7109-5p, hsa-miR-7152-5p, hsa-miR-7160-5p, hsa-miR-7162-3p, hsa-miR-761, hsa-miR-765, hsa-miR-7843-5p, hsa-miR-8085, hsa-miR-887-5p, hsa-miR-890, hsa-miR-9-5p, hsa-miR-934, hsa-miR-940, hsa-miR-95-5p, hsa-miR-98-5p

microRNA set: calcium ion regulated lysosome exocytosis (GO:1990927)
